Organism: Homo sapiens
Source: Harmonizome dataset GeneSigDB Published Gene Signatures
Set type: PubMedID
Association: gene-PubMedID associations by PubMedID of publication reporting gene signature
Measurement: association by data aggregation

Genes (7):
- DNASE2 (deoxyribonuclease 2, lysosomal)
- EI24 (EI24 autophagy associated transmembrane protein)
- ELOVL2 (ELOVL fatty acid elongase 2)
- GAS2 (growth arrest specific 2)
- PDCD4 (programmed cell death 4)
- PECR (peroxisomal trans-2-enoyl-CoA reductase)
- SGPL1 (sphingosine-1-phosphate lyase 1)

Gene list: 16410819-Table2
Study: PMID:16410819
Link: http://genesigdb.org/genesigdb/signaturedetail.jsp?signatureId=16410819-Table2
